# PMC4054417 F3

Organism: Homo sapiens
Source: Enrichr library PFOCR Pathways 2023
Set type: genes read from a pathway figure of a published paper
Resource: https://pfocr.wikipathways.org/

Genes (19):
- APAF1 (apoptotic peptidase activating factor 1)
- BAG3 (BAG cochaperone 3)
- BCL2 (BCL2 apoptosis regulator)
- BID (BH3 interacting domain death agonist)
- CASP10 (caspase 10)
- CASP3 (caspase 3)
- CASP7 (caspase 7)
- CASP8 (caspase 8)
- CASP9 (caspase 9)
- CYCS (cytochrome c, somatic)
- DNAJA3 (DnaJ heat shock protein family (Hsp40) member A3)
- ENDOG (endonuclease G)
- FADD (Fas associated via death domain)
- MCL1 (MCL1 apoptosis regulator, BCL2 family member)
- MYD88 (MYD88 innate immune signal transduction adaptor)
- NFKBIB (NFKB inhibitor beta)
- NFKBIE (NFKB inhibitor epsilon)
- TRADD (TNFRSF1A associated via death domain)
- TRAF2 (TNF receptor associated factor 2)

Study: PMC4054417
